ANP32C
Homo sapiens, Harmonizome dataset NURSA Protein-Protein Interactions

acidic (leucine-rich) nuclear phosphoprotein 32 family, member C. Phosphoprotein 32 (PP32) is a tumor suppressor that can inhibit several types of cancers, including prostate and breast cancers. The protein encoded by this gene is one of at least two proteins that are similar in amino acid sequence to PP32 and are part of the same acidic nuclear phosphoprotein gene family. However, unlike PP32, the encoded protein is tumorigenic. The tumor suppressor function of PP32 has been localized to a 25 amino acid region that is divergent between PP32 and the protein encoded by this gene. This gene does not contain introns. [provided by RefSeq, Jul 2008] (NCBI Entrez Gene Database, 23520)

Link: http://www.ncbi.nlm.nih.gov/gene/23520
Set type: interacting protein
Association: protein-protein associations by co-occurrence of proteins in complexes recovered using IP-MS
Measurement: protein complex by immuno-precipitation followed by mass spectrometry

Genes (5):
CCDC157 DNAH5 TENT2 CCDC88C ANP32B
